Organism: Candidozyma auris
Source: Gene Ontology annotations
Aspect: biological process
Evidence codes: IEA electronic annotation

Genes annotated directly: acts upstream of or within, IEA (6):
B9J08_000754, B9J08_003905, B9J08_005365, B9J08_005481, CJI97_000352, CJI97_002618

Further genes annotated to more specific terms (9):
B9J08_000942 B9J08_002145 B9J08_004323 B9J08_001623 B9J08_003890 B9J08_001879 B9J08_003485 CJI97_004798 B9J08_002943

GO term: RNA methylation
Posttranscriptional addition of a methyl group to either a nucleotide or 2'-O ribose in a polyribonucleotide. Usually uses S-adenosylmethionine as a cofactor.
Identifier: GO:0001510
Parent terms: is a RNA modification; is a macromolecule methylation
Child terms with annotated genes: tRNA methylation (7); rRNA methylation (1); RNA (guanine-N7)-methylation (1)
